GO term: toll-like receptor signaling pathway
Species: Bos taurus
Database: Gene Ontology annotations
Description: The series of molecular signals initiated by a ligand binding to a toll-like receptor of a target cell. Toll-like receptors directly bind pattern motifs from a variety of microbial sources to initiate an innate immune response.
Identifier: GO:0002224
Synonyms: TLR signaling pathway; toll-like receptor signalling pathway
Parent terms: is a pattern recognition receptor signaling pathway
Child terms with annotated genes: MyD88-dependent toll-like receptor signaling pathway (4); MyD88-independent toll-like receptor signaling pathway (7); TIRAP-dependent toll-like receptor signaling pathway (1); toll-like receptor TLR1:TLR2 signaling pathway (1); toll-like receptor TLR6:TLR2 signaling pathway (2)
Aspect: biological process
Evidence codes: IBA biological aspect of ancestor; IEA electronic annotation; ISS sequence or structural similarity

Genes annotated directly (7):
- MAPKAPK2 (MAPK activated protein kinase 2): involved in, IBA
- MAPKAPK3 (MAPK activated protein kinase 3): involved in, ISS; IBA; IEA
- TIFAB (TIFA inhibitor): involved in, IBA
- TLR10 (toll like receptor 10): involved in, IEA; IBA
- TLR2 (toll like receptor 2): involved in, IEA; IBA
- TLR6 (toll like receptor 6): involved in, IEA; IBA
- TLR9 (toll like receptor 9): involved in, IBA; IEA

Genes annotated directly: involved in, IEA (9):
A0AAA9SGW7, CHADL, NFKBIZ, PLCG2, TICAM1, TLR3, TLR4, TLR5, UNC93B1

Further genes annotated to more specific terms (8):
CD274, IRF3, MYD88, PRKCE, RAB11FIP2, RELA, TICAM2, TIRAP
